Colon_Barrier05_47genes
Homo sapiens, GeneSigDB

Table 3.  Differentially Expressed Genes in Nonneoplastic Mucosa 

Tissue: Colon
Study organism: Human
Platform: affy_U133A
Source paper: PMID 16228831, Table31

Genes (39):
TYK2, TMEM184B, LXN, ATG4B, ITM2A, PTGER2, HNRNPDL, ATP5F1C, CD48, PIK3CG, RAB27A, CDC42, AMPD1, SUCLG1, AGAP5, DNASE1L3, CCDC121, CDC37, HSPA1B, PTP4A1, TGM2, FAS, AP5M1, PLXNB2, SCP2,
NDUFB4, CLIC2, DOCK6, COX5B, ACTR3P2, LARP1, NSUN5P1, ADAM28, ATG5, VPS16, AGRN, LAMP1, RP11-231C14.4, NTRK3
